SUGP2 (Homo sapiens): relations recorded in MSigDB transcription factor motif sets

SUGP2 has its expression controlled by KAT2B; MAX; MYC; NRF1; POU1F1; POU2F1.